Organism: Homo sapiens
Source: DisGeNET, all sources
Class: Finding

Score 0.1 to 0.3 (13):
ACTA1, CAPN3, CRYAB, FLNC, MYH7, NEFH, TTN, DYSF, DNAJB6, LDB3, TRPV4, ADSS1, ANO5

Disease: Muscle fiber splitting
UMLS: C1836057
